Organism: Homo sapiens
Source: Gene Ontology annotations
Aspect: biological process
Evidence codes: IBA biological aspect of ancestor; IDA direct assay; TAS traceable author statement

Genes annotated directly (5):
- C1QBP (complement C1q binding protein): involved in, IDA PMID:39019044; IBA
- GRSF1 (G-rich RNA sequence binding factor 1): involved in, TAS
- NSUN4 (NOP2/Sun RNA methyltransferase 4): involved in, IDA PMID:39019044
- PNPT1 (polyribonucleotide nucleotidyltransferase 1): involved in, IDA PMID:18501193; IDA PMID:19509288; IDA PMID:29967381; IDA PMID:39019044; 1 more
- SUPV3L1 (Suv3 like RNA helicase): involved in, IDA PMID:19509288; TAS

Complexes and other annotated entities (1):
- Mitochondrial degradosome complex: involved in, IDA PMID:19509288

Further genes annotated to more specific terms (2):
- REXO2 (RNA exonuclease 2)
- PDE12 (phosphodiesterase 12)

GO term: mitochondrial RNA catabolic process
The chemical reactions and pathways resulting in the breakdown of RNA transcribed from the mitochondrial genome and occurring in the mitochondrion.
Identifier: GO:0000957
Parent terms: is a mitochondrial RNA metabolic process; is a RNA catabolic process
Child terms with annotated genes: mitochondrial mRNA catabolic process (3); mitochondrial RNA surveillance (2)
